Organism: Rattus norvegicus
Source: Gene Ontology annotations
Aspect: molecular function
Evidence codes: IBA biological aspect of ancestor; IEA electronic annotation; ISO sequence orthology

Genes annotated directly (3):
- Myd88 (MYD88, innate immune signal transduction adaptor): enables, IBA; IEA; ISO
- Tollip (toll interacting protein): enables, IEA; ISO
- Unc93b1 (unc-93B1 regulator of TLR signaling): enables, IEA; ISO

Genes annotated directly: enables, ISO (6):
Cd36, Ceacam1, Tlr2, Syk, Cd36l1, LOC134486712

Further genes annotated to more specific terms (5):
- Tlr1
- Tirap (TIR domain containing adaptor protein)
- Tlr6
- Tlr10
- Ly96 (lymphocyte antigen 96)

GO term: Toll-like receptor binding
Binding to a Toll-like protein, a pattern recognition receptor that binds pattern motifs from a variety of microbial sources to initiate an innate immune response.
Identifier: GO:0035325
Synonyms: TLR binding
Parent terms: is a signaling receptor binding
Child terms with annotated genes: Toll-like receptor 4 binding (2); Toll-like receptor 2 binding (4)
